apraxia
Xenopus tropicalis, Alliance of Genome Resources disease annotations

An agnosia that is a loss of the ability to map out physical actions in order to repeat them in functional activities.

Identifier: DOID:0060135
Synonyms: apraxia of phonation; apraxias; articulatory apraxia; Articulatory Dyspraxia; articulatory dyspraxias; CAS
Parent terms: is a agnosia; is a Psychomotor Disorders
Child terms with annotated genes: early-onset ataxia with oculomotor apraxia and hypoalbuminemia (1); spinocerebellar ataxia with axonal neuropathy 2 (1); ataxia-oculomotor apraxia 3 (1); Wieacker-Wolff syndrome (1); ocular motor apraxia, Cogan type (1); ataxia-oculomotor apraxia 4 (1); speech-language disorder-1 (1)
Evidence codes: IEA electronic annotation

Associated genes (1):
- smg9 (SMG9 nonsense mediated mRNA decay factor): implicated via orthology, IEA based on SMG9 (Hsa)

Further genes annotated to more specific terms (7):
- zc4h2 (zinc finger, C4H2 domain containing)
- pnkp (polynucleotide kinase 3'-phosphatase)
- aptx (aprataxin)
- setx (senataxin)
- foxp2 (forkhead box P2)
- pik3r5 (phosphoinositide-3-kinase regulatory subunit 5)
- dscaml1 (Down syndrome cell adhesion molecule like 1)
